# positive regulation of protein export from nucleus

Organism: Aspergillus nidulans FGSC A4
Source: Gene Ontology annotations
Aspect: biological process
Evidence codes: IEA electronic annotation

Any process that activates or increases the frequency, rate or extent of directed movement of proteins from the nucleus into the cytoplasm.

Genes annotated directly (2):
- pkaA: involved in, IEA
- ANIA_06591 (importin-alpha export receptor): involved in, IEA

Identifier: GO:0046827
Synonyms: positive regulation of protein export from cell nucleus; positive regulation of protein export out of nucleus; positive regulation of protein transport from nucleus to cytoplasm; positive regulation of protein-nucleus export; up regulation of protein export from nucleus; up-regulation of protein export from nucleus
Parent terms: is a positive regulation of nucleocytoplasmic transport; is a regulation of protein export from nucleus; is a positive regulation of intracellular protein transport
Regulates: positively regulates protein export from nucleus
